Organism: Caenorhabditis elegans
Source: WormBase development annotations

Genes expressed at this stage (1):
- chs-2 (Chitin synthase chs-2;chitin synthase): WBPaper00004881

Further genes annotated to more specific terms (1):
aak-2

Life stage: L1-L2d molt Ce
The stage when an animal shifts from L1 larva to L2d larva. It includes the synthesis of new cuticle, cease of phrayngeal pumping during a lethargus stage, and the shed off of old cuticle.
Identifier: WBls:0000043
Parent terms: is a occurrent; is a C. elegans life stage occurring during larval stage; part of larva Ce
Child terms with annotated genes: L1-L2d lethargus Ce (1)
